# palmitoyltransferase complex

Organism: Gallus gallus
Source: Gene Ontology annotations
Aspect: cellular component
Evidence codes: IBA biological aspect of ancestor; IEA electronic annotation; ISS sequence or structural similarity

A protein complex with palmitoyltransferase activity.

Genes annotated directly (2):
- GOLGA7 (golgin A7): part of, ISS; IBA; IEA
- ZDHHC9 (zinc finger DHHC-type containing 9): part of, IEA

Further genes annotated to more specific terms (6):
ORMDL1, ORMDL2, SPTLC1, SPTLC3, SPTSSA, SPTSSBL

Identifier: GO:0002178
Parent terms: is a transferase complex
Child terms with annotated genes: serine palmitoyltransferase complex (6)
